# Lung V2 (HLCA)-ann Level 3-Basal

Organism: Homo sapiens
Source: Enrichr library Azimuth 2023
Set type: marker genes of a cell type
Resource: https://azimuth.hubmapconsortium.org/

Genes (9):
ADIRF, BCAM, IGFBP2, KRT17, KRT5, MT1X, S100A2, SERPINF1, SFN
